Gene set: Interferon regulatory factor 3 complex
Species: Homo sapiens
Database: Enrichr library Jensen COMPARTMENTS
Set type: proteins located in a subcellular compartment
Resource: http://compartments.jensenlab.org/

Genes (148):
SSTR4 SIGIRR ATF2 LCN1 SIPA1L1 CXCL9 TLR8 HNRNPM OPTN TRAF6 IFNA7 IFNB1 JUN PPM1A E2F1 TLR3 IRF1 IFNK MAVS TLR7 HMGB1 MIB2 IRF7 SENP8 USP18
USP17L29 AIM2 USP17L2 IRAK4 CGAS IFIH1 IRF9 USP25 RSAD2 TRIM16L CXCL10 CASP14 MAPK8 IRAK1 IFNAR1 USP17L27 IL1B IL27 CREBBP IFNA21 IRF3 TNF SIKE1 IFI16 IKBKB
IFNA4 IL23A IFIT1 RIGI TRS-TGA2 IFNA17 DDX3X WDFY1 TLR4 TKFC RPL19 TMED7 TRIM16 IFNG POLR1G HERC5 STING1 KRAS ASCC3 MX1 IFI35 MS4A14 TRIM62 IKBKG AKT1
USP17L30 CXCL8 IFNL1 DHX29 TANK HSA-MIR-301A-3P IFNA2 IFNA1 TICAM2 CCL5 ISG20 RTP3 HSA-MIR-155-3P MMRN1 DEAF1 TRIM56 LACRT ISG15 MYD88 SH2D3A C3W5P5 HSA-MIR-32-5P PRELID1 ZBP1 IFNA14
TBK1 MIR7-3HG MXI1 BCL2L12 CXCL11 IL10 ADAR SEC14L1 STAT2 IRF5 RCN2 DHX58 TLR2 SMOC1 PLP2 IFIT2 LY96 NOD2 CCL2 TRAF3 USP17L28 USP17L24 AZI2 GADD45B CIITA
EP300 IL6 STRN3 TIRAP BBOX1 IFNA13 TICAM1 ASTE1 DUSP10 UBASH3A HOXA13 RNASEL TSLP STAT1 TAGAP USP17L25 TLR9 TLR1 IKBKE SLFN11 ATP8B3 USP17L26 USP15
